# glycerol biosynthetic process from pyruvate (GO:0046327)

Organism: Homo sapiens
Source: miEAA, GO Annotations indirect mature

microRNAs (35):
- hsa-let-7f-2-3p
- hsa-miR-1185-1-3p
- hsa-miR-1185-2-3p
- hsa-miR-1277-5p
- hsa-miR-129-5p
- hsa-miR-1297
- hsa-miR-16-5p
- hsa-miR-190a-3p
- hsa-miR-24-3p
- hsa-miR-26a-1-3p
- hsa-miR-26a-5p
- hsa-miR-26b-5p
- hsa-miR-3163
- hsa-miR-330-3p
- hsa-miR-33b-5p
- hsa-miR-3650
- hsa-miR-4465
- hsa-miR-4482-3p
- hsa-miR-4789-3p
- hsa-miR-5011-5p
- hsa-miR-548a-3p
- hsa-miR-548aa
- hsa-miR-548ap-3p
- hsa-miR-548ar-3p
- hsa-miR-548az-3p
- hsa-miR-548e-3p
- hsa-miR-548f-3p
- hsa-miR-548t-3p
- hsa-miR-5582-3p
- hsa-miR-5697
- hsa-miR-627-3p
- hsa-miR-7151-5p
- hsa-miR-7159-3p
- hsa-miR-8064
- hsa-miR-8485
